# vitamin K catabolic process (GO:0042377)

Organism: Homo sapiens
Source: miEAA, GO Annotations indirect mature

microRNAs (38):
- hsa-miR-1277-5p
- hsa-miR-190a-3p
- hsa-miR-200a-5p
- hsa-miR-200b-5p
- hsa-miR-223-5p
- hsa-miR-26b-5p
- hsa-miR-3136-5p
- hsa-miR-342-3p
- hsa-miR-369-3p
- hsa-miR-374a-5p
- hsa-miR-374b-5p
- hsa-miR-377-3p
- hsa-miR-377-5p
- hsa-miR-3924
- hsa-miR-410-3p
- hsa-miR-4279
- hsa-miR-4439
- hsa-miR-4513
- hsa-miR-4668-5p
- hsa-miR-4768-5p
- hsa-miR-501-3p
- hsa-miR-5011-5p
- hsa-miR-502-3p
- hsa-miR-511-3p
- hsa-miR-5580-3p
- hsa-miR-5692b
- hsa-miR-5692c
- hsa-miR-574-5p
- hsa-miR-6086
- hsa-miR-655-5p
- hsa-miR-6758-3p
- hsa-miR-6809-3p
- hsa-miR-6833-3p
- hsa-miR-6855-3p
- hsa-miR-6857-3p
- hsa-miR-6867-5p
- hsa-miR-6873-3p
- hsa-miR-7162-3p
